Adult growth hormone deficiency
Homo sapiens, DisGeNET, all sources

UMLS: C1720505
Class: Disease or Syndrome

Score below 0.1, mostly text-mined (6):
GH1 IGF1 ABL2 APOB RERE GHRH
